# ZNF621 (zinc finger protein 621)

Organism: Homo sapiens
Source: TFLink, small- and large-scale evidence

Targets (1):
- RALB (RAS like proto-oncogene B)
